Organism: Danio rerio
Source: Gene Ontology annotations
Aspect: molecular function
Evidence codes: IBA biological aspect of ancestor; IEA electronic annotation

Genes annotated directly (1):
- syt7a (synaptotagmin VIIa): enables, IBA; IEA

Genes annotated directly: enables, IBA (30):
- baiap3 (BAI1 associated protein 3)
- cplx1 (complexin 1)
- exoc3l1 (exocyst complex component 3 like 1)
- exoc3l2a (exocyst complex component 3 like 2a)
- nbas (NBAS subunit of NRZ tethering complex)
- picalmb (phosphatidylinositol binding clathrin assembly protein b)
- sec24a (SEC24 homolog A, COPII coat complex component)
- sec24d (SEC24 homolog D, COPII coat complex component)
- si:dkey-45k15.1 (si:dkey-45k15.1)
- si:dkey-9k7.3 (si:dkey-9k7.3)
- snapin (SNAP associated protein)
- stx17 (syntaxin 17)
- stx1a (syntaxin 1A (brain))
- stx5al (syntaxin 5A, like)
- syt10 (synaptotagmin X)
- syt11a (synaptotagmin XIa)
- syt11b (synaptotagmin XIb)
- syt13 (synaptotagmin XIII)
- syt17 (synaptotagmin XVII)
- syt1a (synaptotagmin Ia)
- syt2a (synaptotagmin IIa)
- syt2b (synaptotagmin IIb)
- syt3 (synaptotagmin III)
- syt5b (synaptotagmin Vb)
- syt6a (synaptotagmin VIa)
- syt9a (synaptotagmin IXa)
- tnfaip2a (tumor necrosis factor, alpha-induced protein 2a)
- tnfaip2b (tumor necrosis factor, alpha-induced protein 2b)
- vamp7 (vesicle associated membrane protein 7)
- vti1a (vesicle transport through interaction with t-SNAREs 1A)

Genes annotated directly: enables, IEA (4):
syt7b, stxbp1a, snap25b, snap25a

Further genes annotated to more specific terms (10):
snap47, snap29, snap23.1, si:ch73-234b20.5, snap23.2, vamp5, stxbp5l, stxbp5a, vps52, stxbp4

GO term: SNARE binding
Binding to a SNARE (soluble N-ethylmaleimide-sensitive factor attached protein receptor) protein.
Identifier: GO:0000149
Synonyms: SNAP receptor binding
Parent terms: is a protein binding
Child terms with annotated genes: syntaxin binding (13)
